# FAM122A

Organism: Homo sapiens
Source: Harmonizome dataset Pathway Commons Protein-Protein Interactions
Set type: interacting protein
Association: protein-protein associations from low-throughput or high-throughput protein-protein interaction data
Measurement: association by data aggregation

family with sequence similarity 122A.  (NCBI Entrez Gene Database, 116224)

Genes (7):
APP CDK2 HNF4A NRF1 PKM PPP2R2B TERF2IP

Link: http://www.ncbi.nlm.nih.gov/gene/116224
